Organism: Homo sapiens
Source: ChEA3 tissue library, breast
Content: genes co-expressed with the factor in samples of this tissue

Co-expressed genes (300):
CFLAR, ABCA13, AGO3, CNKSR3, GK5, SLC35E3, ZNF793, ZNF562, ACOT11, CA5A, XPNPEP3, RP3-449O17.1, SFT2D2, ZNF568, ZNF674, HACE1, WDR93, SIRAL2, FGF13, CCDC122, ZNF383, CYB5R5, GPR82, GABPB2, DAPK2,
TPTEP1, ZNF891, ABRAXAS1, ZNF850, MUC16, MTO1, CSPG4P12, ATXN3, ZNF439, MPV17L, HELB, ZNF8, ARHGEF9, CCDC30, CHST6, ZNF506, ANKRD36BP2, ZNF605, ZNF154, ZNF713, RP11-2I17.1, ZNF829, CHST12, RP1-37M3.8, PCDHGA8,
ST8SIA1, KLRD1, FAM227A, TPTE2P2, RP11-169L17.3, MORN3, HYKK, RPS6KA5, HSD17B2, ZNF347, TOGARAM2, RP11-44F14.1, PCSK7, WTIP, C2orf92, OLA1P3, LRRC57, SAG, LRIG2, SMIM8, ZNF677, ASPA, PLCXD1, PLEKHA5, HINFP,
DRAXIN, ENOSF1, TCEANC2, SLC16A10, ATP6V0A2, BCL2L14, SLC36A2, POLR1HASP, MIR9-1HG, INTU, SLC14A2, RSPH10B, TMEM236, ZNF519, UNC13C, VASH2, NOPCHAP1, MMS22L, TSPAN10, KALRN, RP11-726G1.1, SANBR, CYP3A5, MTRFR, ZNF667,
IDO2, SULT1C5P, DMAC2L, MAP3K13, CFAP69, RP11-58E21.1, CECR7, TSLIG3C, POU5F2, OR7D2, SZT2, ARHGAP28, RNF125, STAG3, SMAD2, SMIM31, TMEM67, GTF2IRD2, FAM47E, C2orf81, GALR1, CCDC144CP, ZNF665, MTND4LP14, ADCY2,
PEAK1, ODF2L, ZC3H12B, PPARGC1B, FAM153B, GATD1, HLA-DQA1, ZNF487, LPIN1, IZUMO1, ZNF621, RP11-307A17.2, LRRC2, ALG11, RP11-504P24.3, WHAMM, SERPINA10, MCF2L2, ZNF471, CEACAMP2, RP11-111M22.2, NPIPB4, ANKRD45, PATE4, NPFFR1,
SLC4A5, APOL4, SNX29P2, ZNF714, FRK, CATSPERG, AC156455.2, ZNF430, MSH5, PEX26, TMC2, RP11-453N18.1, MTND2P2, PLA2G4C, RPL6P7, MYLK3, RPS20P1, LRRC49, LRCH3, IRAK1BP1, PTPN2, SLC6A20, RP11-568K15.1, HSPE1P25, DCDC1,
ZFP14, HOOK3, DIP2C-AS1, ZNF264, ARL10, ZNF445, ADAM32, PTCHD1, DRC8, RP5-1087E8.2, CIBAR1P2, ZNF844, CCDC125, FARP1, LRP2BP, CRYBB2P1, POLR2J3, INO80C, CFAP221, ZKSCAN3, TCF23, L3MBTL1, RPL32P3, RP11-308D16.2, ZNF483,
UNC80, RSPH10B2, MPLKIP, COL4A3, AICDA, TRMT9B, RILPL2, PPP5D1P, GFOD1, AC007040.11, RAD51D, NOS1, N4BP2L2, ZNF556, KRTAP6-2, EYA3, CYP20A1, SEC14L6, ZNF397, RILPL1, ZFP42, CHRNA7, PCDHGA6, CACNB4, MTCO1P9,
SHPRH, KB-1907C4.2, KIF6, RP11-351O1.3, INTS6, HAP1, CLNK, COL28A1, NPHP1, ZNF470, PSPN, CYB5R4, AC005539.2, IGSF6, WDR31, RABL2A, TIGD1, CEACAM19, METTL2B, CTCFL, PNLIPRP1, NMNAT1, ZNF385C, ATP1A4, CRX,
CROCCP3, PKD1L2, SLFN12L, CCL16, RP11-639F1.1, SPACA6, RPS27P16, ACSL6, RP11-44D5.1, MTCO1P25, SLC25A16, SLC71A3P, GTF2IP7, RP11-370P15.1, CLN5, HLA-L, KCNMB1, ZNF37A, POU5F1, EP400P1, FBXO48, ZNF37BP, OR6C64P, RP11-244C20.2, FAAP24,
ZNF766, OTOA, MITD1, KCTD19, AC110926.4, ZNF382, YPEL1, ERVW-1, SPDYE16, ORAI2, CACNG8, RP11-74M13.4, RP11-640N20.9, RP11-592P9.3, ESYT3, AP000347.2, SCN3B, RP11-231P20.2, SH3BP2, ANKLE1, CNR2, KCNA7, MANSC1, SBF2, SLC52A1

Transcription factor: L3MBTL4 (L3MBTL histone methyl-lysine binding protein 4)
